MP_INCREASED_RETROPERITONEAL_FAT_PAD_WEIGHT
Mus musculus, MSigDB 2026.2.Mm, Mammalian Phenotype Ontology

greater than average weight of the encapsulated adipose tissue found on the dorsal side of the peritoneum

Exact source: MP:0009304

Members (18):
a, Esr1, Gdf15, Ghr, Gpr12, Gpr45, Gpr61, Il1r1, Kdm3a, Nos3, Npffr2, Npy1r, Npy5r, Npy6r, Pomc, Pon3, Slc30a5, Wrn
